Organism: Homo sapiens
Source: Enrichr library DisGeNET
Set type: genes associated with a disease
Resource: https://www.disgenet.org

Genes (11):
- ARVCF (ARVCF delta catenin family member)
- COMT (catechol-O-methyltransferase)
- GBA1 (glucosylceramidase beta 1)
- GP1BB (glycoprotein Ib platelet subunit beta)
- HIRA (histone cell cycle regulator)
- JMJD1C (jumonji domain containing 1C)
- MCTP2 (multiple C2 and transmembrane domain containing 2)
- RREB1 (ras responsive element binding protein 1)
- SEC24C (SEC24 homolog C, COPII component)
- TBX1 (T-box transcription factor 1)
- UFD1 (ubiquitin recognition factor in ER associated degradation 1)

Set: Abnormality of aortic arch
